Organism: Drosophila melanogaster
Source: Alliance of Genome Resources disease annotations
Evidence codes: IEA electronic annotation

Associated genes (2):
- Gem3 (Gemin 3): implicated, CEA (Df(3L)ED4782|P{UAS-Gem3.ΔN}unspecified) PMID:26098872
- Smn (survival motor neuron): implicated, CEA (M{Smn.Y107C.FLAG}unspecified) PMID:32501283; CEA (Smn<X7>|M{Smn.G210C.FLAG}unspecified) PMID:25144193; CEA (Smn<X7>|M{Smn.G210C.FLAG}unspecified) PMID:31156382; 91 more | implicated via orthology, IEA based on SMN1 (Hsa), SMN2 (Hsa)

Further genes annotated to more specific terms (1):
- scat (scattered)

Disease: childhood spinal muscular atrophy
A spinal muscular atrophy that is associated with the survival of motor neuron protein in childhood and that has material basis in variation in the SMN gene.
Identifier: DOID:0060160
Synonyms: spinal muscular atrophies of childhood; spinal muscular atrophy 1; spinal muscular atrophy of childhood; survival motor neuron spinal muscular atrophy
Parent terms: is a spinal muscular atrophy; is a Nervous System Heredodegenerative Disorders
Child terms with annotated genes: intermediate spinal muscular atrophy (1); juvenile spinal muscular atrophy (1); Werdnig-Hoffmann disease (2)
